mmu-miR-101a
Mus musculus, miRecords validated targets

Validated targets (2):
- Dusp1 (dual specificity phosphatase 1): PMID 21068409
- Nr3c1 (nuclear receptor subfamily 3, group C, member 1): PMID 22128032
